H3K9me3_A549_hg19_1
Homo sapiens, Harmonizome dataset ENCODE Histone Modification Site Profiles

Set type: histone modification site profile
Association: gene-histone modification site profile associations by modification of histone near gene in cell line
Measurement: histone DNA-binding by ChIP-seq

Genes (1357):
AARSD1, ABCA11P, ABCC12, ABCG1, ABLIM3, ACOT12, ACRBP, ACSM3, ACTB, ACTL8, ACTN4, ACVR1B, ACYP2, ADCY7, ADGRE1, ADGRF4, ADGRG6, ADM, ADSS2, AFG3L1P, AGGF1, AGT, AHR, AIM2, AIP,
AKAP10, AKAP11, AKAP19, AKR1D1, AKR1E2, AKTIP, ALDH3A2, ALDH5A1, ALG1, AMBP, AMIGO2, AMN, AMN1, AMOT, ANAPC15, ANAPC4, ANKAR, ANKRD1, ANKRD18DP, ANKRD30BL, ANKRD30BP2, ANKRD34B, ANKRD36BP2, ANKRD54, ANKRD62P1-PARP4P3,
ANKS4B, ANO2, ANP32D, ANPEP, ANTXRL, APH1B, APOBEC3B, APOH, APOL2, APOL3, APRG1, ARFGAP3, ARHGAP39, ARHGAP8, ARMC9, ARRB2, ARSD, ARSJ, ASB18, ASPSCR1, ATG16L1, ATG4B, ATL3, ATMIN, ATOH1,
ATP1B1, ATP2A2, ATP2B1, ATP5F1EP2, ATP5MC3, ATP6V1C2, ATP9B, ATXN7L3B, B3GNT8, B4GALNT3, BAAT, BATF, BCL2L1, BHLHE22, BIVM-ERCC5, BLM, BLOC1S4, BNIP3, BOK, BOK-AS1, BPIFA2, BPIFB2, BPIFC, BRCA1, BRD7,
BRD7P3, BTNL8, BUB3, C10orf53, C10orf88, C12orf76, C14orf93, C15orf40, C19orf33, C1orf174, C1orf74, C1QTNF2, C1RL-AS1, C20orf96, C8orf33, C8orf48, C9orf50, CA13, CABP5, CALM3, CALN1, CALY, CAMTA1, CASP2, CASP8,
CAV2, CBR1, CBX1, CBX3, CBX5, CBX7, CCDC116, CCDC117, CCDC144BP, CCDC15, CCDC166, CCDC180, CCDC185, CCDC7, CCDC71, CCDC71L, CCDC82, CCDC87, CCER1, CCL20, CCL8, CCNJ, CCNT1, CCR7, CCS,
CCT3, CCT6B, CCT8L2, CD207, CD300LD, CD47, CD5, CD59, CD7, CD99P1, CDC16, CDC27, CDH17, CDH9, CDIP1, CDK10, CDK5RAP2, CDO1, CDR1, CDS1, CDYL, CENPBD1P, CEP131, CEP15, CEP41,
CEP72, CERS6, CFAP157, CFAP20, CFAP57, CFAP91, CFAP95, CFLAR, CGA, CHCHD2, CHCT1, CHD4, CHEK2P2, CIART, CIMIP4, CIMIP5, CKLF, CKLF-CMTM1, CLEC9A, CLHC1, CLLU1, CLNS1A, CMTM8, CNTD1, CNTLN,
COA3, COG6, COL25A1, COL4A3, COL4A4, COL8A1, CORO2B, COX7C, CPA4, CPNE2, CPQ, CPXM1, CREBZF, CRIPAK, CRKL, CRTAP, CRY1, CRYZ, CSF2RA, CSNK2A1, CST11, CST13P, CTAGE11P, CTBP1, CTBP1-DT,
CTSE, CTSF, CYP1B1-AS1, CYP26B1, CYP2B6, CYP2C18, CYP2F1, CYP2G1P, CYP2J2, CYP3A5, CYTH4, CYYR1, DACH2, DACT2, DARS1, DCAF17, DCANP1, DCHS1, DCP1B, DCPH1, DCTN4, DDIT4, DDX31, DDX50, DEFA6,
DEFB128, DEFB129, DERL3, DESI1, DGAT2, DGKD, DHX40, DIO3, DIRAS3, DMAC2L, DMRT1, DMRTA1, DMRTC2, DNAAF4-CCPG1, DNAH11, DNAJB6, DNM3, DOCK2, DOCK8, DOCK8-AS1, DORIP1, DPM1, DPP6, DPRXP4, DPT,
DQX1, DUSP1, DUSP29, DYNC1LI2, DYNLRB2, EAF1, EAF2, EARS2, EBNA1BP2, ECD, EDF1, EDRF1, EEF1A1, EEF2K, EGLN3, EGOT, EHD2, EID2B, EIF1, EIF2B2, EIF3L, EIF3M, EIF4A2, EIF5A2, ELFN1,
ELSPBP1, EMC10, ENTPD6, EPHA7, EPO, ERMP1, ERO1B, ERRFI1, ESYT3, EXOSC2, EZH1, EZR, F13B, FAAH, FAM117A, FAM138D, FAM149B1, FAM163A, FAM181A, FAM225A, FAM225B, FAM241B, FAM76A, FAN1, FANCL,
FANK1, FASTKD5, FBL, FBXL19-AS1, FCN1, FEM1C, FHAD1, FILIP1L, FKBP1A, FKBP1A-SDCBP2, FKTN, FLAD1, FLJ21408, FLJ36000, FLJ37035, FLJ41941, FLT1, FLT3, FMC1, FMNL3, FMO4, FN3K, FOLR3, FOXD1, FOXO3B,
FRG1, FRG1BP, FSIP1, FTH1, FTL, FTMT, FZD2, G0S2, GABPB1, GABRA6, GABRE, GALNT9, GALNTL5, GALR1, GAPDH, GARIN5A, GAS1, GAS5, GCNT1, GDI2, GGA2, GIMAP5, GINS3, GJB2, GLDN,
GLS2, GLT6D1, GNA12, GNL3L, GOLGA7, GPAM, GPATCH2L, GPHB5, GPR12, GPR180, GPR19, GPR37, GRAP2, GREB1, GSC2, GSPT2, GSS, GTF2A1, GTF2IRD1, GTF3C4, GTSF1L, GUSBP10, GZMA, H1-5, H1-6,
H2AC16, H2AC7, H2BC10, H2BC7, H2BW2, H3-3A, H3C4, H3C6, H3C8, H3P6, HCCS, HCK, HDGF, HDGFL1, HERC1, HERPUD2, HINT2, HLTF, HMOX1, HNRNPA1, HNRNPA1P10, HNRNPA2B1, HNRNPC, HNRNPH1, HNRNPK,
HORMAD2, HRNR, HSFY1P1, HSPA2, HSPA4L, HSPA5, HTATIP2, HYI, ICE2, ID1, ID3, IFNA2, IFNB1, IFT27, IFT88, IGFBP4, IGFL2, IGFL4, IGFN1, IKZF2, IKZF3, IL18, IL1RAPL1, IL2RB, IL36A,
IL36B, IL3RA, ILKAP, IMMP2L, IMPACT, IQCB1, IRX2, JAKMIP1, JRKL, KBTBD7, KCNA3, KCNJ9, KCNQ1, KDM3B, KDM8, KIF5C, KIFAP3, KLF11, KLHL3, KLHL35, KLKP1, KLRD1, KPNA7, KRT1, KRT18,
KRT2, KRT32, KRT7, KRT8, KRTAP1-1, KRTAP10-11, KRTAP10-4, KRTAP10-8, KRTAP12-2, KRTAP19-2, KRTAP19-3, KRTAP2-2, KRTAP3-3, KRTAP4-1, KRTAP4-12, KRTAP4-6, KRTAP5-9, KRTAP6-1, KRTAP7-1, KRTAP9-8, KRTDAP, KSR2, L2HGDH, LACTB, LACTB2,
LAYN, LCE1C, LCE1F, LCE3E, LCLAT1, LCMT2, LDHA, LDHB, LELP1, LEMD1, LGI1, LGMN, LINC00051, LINC00102, LINC00113, LINC00207, LINC00304, LINC00308, LINC00485, LINC00488, LINC00525, LINC00526, LINC00652, LINC01555, LINC02693,
LINC02872, LINC03103, LIPA, LIPJ, LIPT2, LOC100128076, LOC100129361, LOC100130673, LOC100131257, LOC100131496, LOC100270804, LOC100287944, LOC100289511, LOC100289650, LOC100499194, LOC100500773, LOC100505716, LOC100506172, LOC100506207, LOC100506321, LOC100506384, LOC100506730, LOC100507351, LOC100507391, LOC100507651,
LOC100630918, LOC150935, LOC255654, LOC284023, LOC284578, LOC285484, LOC285819, LOC389705, LOC399715, LOC401177, LOC401320, LOC401463, LOC440173, LOC440300, LOC494127, LOC642236, LOC653486, LOC729506, LOC90246, LPO, LRFN5, LRP2BP, LRP5L, LRRC20, LRRC3,
LRRC74A, LRRC8B, LSM14A, LTBP4, LUC7L2, LUC7L3, LY6H, LYNX1, LYPD4, LYSMD2, LYZL1, LZTFL1, MAGEC1, MAGEH1, MAN2A1, MAP10, MAPDA, MARCHF10, MARK2P9, MAT2A, MBOAT2, MBOAT4, MCC, MCL1, MCMDC2,
MDM2, MED22, MED30, MED4, MEGF10, MEPCE, MESTIT1, METTL18, METTL3, METTL6, METTL8, MFAP3L, MFSD11, MGLL, MINDY3, MIR1178, MIR1247, MIR1260A, MIR1301, MIR134, MIR181A2HG, MIR185, MIR1908, MIR21, MIR218-2,
MIR221, MIR222, MIR23C, MIR2909, MIR299, MIR3129, MIR3170, MIR3177, MIR3193, MIR3194, MIR3199-1, MIR3199-2, MIR323B, MIR3610, MIR3651, MIR3656, MIR3689A, MIR3689B, MIR3689C, MIR3689D1, MIR3689D2, MIR3689E, MIR3689F, MIR3690, MIR374A,
MIR379, MIR382, MIR3910-1, MIR3910-2, MIR3922, MIR411, MIR4278, MIR4420, MIR4422, MIR4426, MIR4436A, MIR4461, MIR4471, MIR4480, MIR4536-1, MIR4685, MIR4743, MIR4778, MIR485, MIR504, MIR5047, MIR545, MIR548A3, MIR548AD, MIR548AE2,
MIR548F2, MIR549A, MIR554, MIR561, MIR570, MIR636, MIR658, MIR659, MIR663A, MIR668, MIR874, MIR935, MIR99A, MIRLET7C, MKS1, MLC1, MLYCD, MOB1A, MOB3B, MOCS3, MOV10L1, MPHOSPH6, MPP1, MPP3, MPZL3,
MR1, MRGPRD, MROH7, MROH7-TTC4, MRPS14, MRPS17, MRPS24, MRPS33, MRS2P2, MS4A15, MSL3B, MST1P2, MTMR9, MTRNR2L3, MTX3, MXRA5, MYH7B, MYH9, MYO19, MYO1B, MYO1H, MYOZ2, N4BP3, NAA35, NAF1,
NAPEPLD, NAPSB, NAXD, NBPF1, NBPF10, NBR2, NCOA7, NDUFA10, NDUFS4, NDUFS8, NEAT1, NEK3, NET1, NEUROD1, NEUROG1, NEXMIF, NFE2L1, NFKBIB, NGDN, NHLRC1, NIPSNAP1, NIPSNAP2, NIPSNAP3B, NKIRAS1, NKX2-4,
NLRP10, NLRP11, NLRP14, NLRP4, NLRP8, NMD3, NME6, NOAZFP, NOS3, NPAP1, NPAS4, NPFFR1, NQO1, NR1D1, NRBF2, NRBP2, NSMCE1, NSMCE4A, NTMT2, NUAK1, NUAK2, NUDT19, NUMBL, NUP210P1, NUP58,
NXPE1, NXT2, OLIG1, ONECUT1, OPN1SW, OR10A5, OR10AD1, OR10G3, OR10H4, OR1A1, OR1F2P, OR1G1, OR1L4, OR2AT4, OR2C1, OR2F2, OR2G6, OR2L3, OR2M1P, OR2V2, OR2W3, OR2Y1, OR3A1, OR3A2, OR4A5,
OR4C15, OR4D1, OR4K5, OR52M1, OR6P1, OS9, OTOA, OXA1L, OXGR1, P2RX2, P2RX5, P2RX5-TAX1BP3, PABPN1, PALM2AKAP2, PANK3, PARP12, PARVA, PAXX, PC, PCBP1, PCBP1-AS1, PCDHB1, PCDHGC3, PCED1B, PCNA-AS1,
PCP4L1, PCSK1, PDCD2L, PEG10, PGBD2, PGBD5, PGD, PGGT1B, PGLS, PHF14, PHF20, PHF21B, PHOX2A, PI3, PI4K2B, PIAS1, PIAS3, PIGG, PIGW, PIP4P1, PITPNB, PITPNC1, PKDREJ, PKM, PLD4,
PLD5, PLEK, PLEKHA5, PLET1, PLGRKT, PLSCR4, PNLIPRP1, PNPLA4, PNPO, POGZ, POU5F1B, PPIG, PPM1F, PPP1R8, PPP1R9A, PPP2R2C, PPP4R4, PRAMEF12, PRDM2, PRG1, PRH1-PRR4, PRKAB2, PRPF3, PRPS2, PRR14,
PSCA, PSEN2, PSG10P, PSG7, PSMA6, PSMB6, PSMB7, PSMD11, PSMD5, PSME3IP1, PTGER2, PTGES2, PTGES3, PTGS1, PTOV1, PTPDC1, PUF60, PYGO1, R3HCC1L, RAB18, RAB29, RAB3C, RAB4A, RABGAP1, RAD21,
RAD21-AS1, RAD51C, RAD9B, RALGPS2, RAMAC, RANBP1, RANBP17, RANBP6, RASD1, RASL10A, RBM44, RBMY2EP, RBMY3AP, RBPJ, RCC1, RECQL5, RFLNA, RFPL4A, RGS22, RHEB, RHOJ, RIBC2, RIC3, RIC8B, RIMS4,
RIOK2, RMI1, RMND1, RMP64, RNASE11, RND1, RNF135, RNF175, RNF24, RNLS, ROCK1P1, RP9P, RPA2, RPF1, RPF2, RPH3AL, RPL10, RPL10A, RPL11, RPL13, RPL13A, RPL13AP3, RPL13AP5, RPL15, RPL19,
RPL21, RPL21P28, RPL23, RPL26, RPL27A, RPL32, RPL37, RPL38, RPL4, RPL7A, RPL8, RPLP1, RPN1, RPP25, RPP30, RPS14, RPS15A, RPS16, RPS19, RPS2, RPS25, RPS27, RPS27A, RPS27L, RPS3,
RPS4Y1, RPS6, RPS6KA2, RPS6KC1, RPS7, RRP7A, RSL24D1, RSPRY1, RUNDC1, S100A10, S100A7A, SAA4, SAE1, SAMM50, SAP30BP, SAR1A, SAT1, SCCPDH, SCG3, SCGB1C1, SCIMP, SCYL1, SCYL3, SDHAF3, SEC11C,
SEC16B, SEC23IP, SEH1L, SELENOV, SELL, SEMA4D, SEMA4F, SEMG1, SEMG2, SERPINA11, SERPINA9, SERPINB6, SERPINE1, SERTAD4, SERTAD4-AS1, SETD9, SFI1, SFMBT2, SFSWAP, SGCB, SGCE, SGK1, SHANK2, SHE, SHOC1,
SHROOM2, SIDT1, SIRPB1, SIRPD, SIRT2, SLA, SLC13A5, SLC22A9, SLC25A3, SLC25A35, SLC27A2, SLC2A10, SLC2A9, SLC35B3, SLC35G5, SLC38A1, SLC38A6, SLC3A2, SLC45A2, SLC5A11, SLC66A1LP, SLC6A16, SLC6A5, SLC71A1, SLFN12L,
SMC1B, SMCR8, SMPD1, SNAP91, SNAR-B1, SNAR-B2, SNHG1, SNHG12, SNHG29, SNHG3, SNHG5, SNHG7, SNHG9, SNIP1, SNORA10, SNORA11B, SNORA14A, SNORA16A, SNORA17A, SNORA17B, SNORA21, SNORA3A, SNORA3B, SNORA44, SNORA50C,
SNORA61, SNORA64, SNORA70, SNORA70C, SNORA70G, SNORA71D, SNORA78, SNORA7A, SNORA84, SNORD104, SNORD114-30, SNORD114-31, SNORD114-7, SNORD114-8, SNORD12, SNORD12B, SNORD12C, SNORD139, SNORD15A, SNORD16, SNORD18A, SNORD18B, SNORD2, SNORD22, SNORD24,
SNORD25, SNORD26, SNORD27, SNORD28, SNORD29, SNORD30, SNORD31, SNORD32A, SNORD36A, SNORD36B, SNORD36C, SNORD44, SNORD49A, SNORD49B, SNORD50A, SNORD50B, SNORD60, SNORD65, SNORD68, SNORD72, SNORD74, SNORD75, SNORD76, SNORD77, SNORD78,
SNORD79, SNORD80, SNORD83A, SNORD83B, SNRPB2, SNX16, SNX19, SNX29P2, SNX32, SNX8, SOX3, SOX30, SPACA3, SPAG6, SPAG7, SPDEF, SPICE1, SPOP, SPRR2A, SPRR4, SPX, SQLE, SREBF2, SRI, SRP9,
SRRM2, SRRM5, SRSF2, SRSF5, SRXN1, SSMEM1, SSTR1, ST20, ST20-MTHFS, ST6GALNAC1, ST8SIA6, STAT1, STK31, STK38L, STXBP5L, STYXL2, SUCLG2, SULT4A1, SUMO1P3, SUMO3, SUN1, SUN5, SVEP1, SWAP70, SYT12,
SYT13, SYTL5, TACC2, TAOK2, TARM1, TARS3, TAS1R2, TAS1R3, TAS2R30, TAS2R60, TASOR, TASOR2, TBC1D15, TBC1D3, TBC1D3F, TBL1Y, TCF24, TCFL5, TCN1, TCP10L2, TDRD10, TEKT4P2, TERC, TESK1, TEX10,
TEX14, THEM4, THUMPD3, TIAL1, TIGD2, TIMCC, TIMM22, TIPRL, TLR2, TM2D3, TM4SF19, TM4SF19-DYNLT2B, TMED1, TMEM132B, TMEM185B, TMEM209, TMEM215, TMEM238, TMEM263, TMEM266, TMEM277P, TMEM71, TMOD2, TNFRSF1A, TNK1,
TNRC6B, TNRC6C, TOB2, TOMM22, TOP3A, TOX2, TPD52L3, TPRKB, TPRX1, TPST2, TPTE, TPTEP1, TRAF4, TRAF7, TRANK1, TRAPPC4, TRIM36, TRIM4, TRIM52, TRIM55, TRIM59, TRIM6, TRIM6-TRIM34, TRIM71, TRIML2,
TRIP4, TRMT10B, TRMT2A, TRMT5, TSACC, TSKS, TSPYL5, TTBK1, TTC14, TTC28-AS1, TTC3P1, TTYH1, TUBA1B, TUBG2, TUBGCP3, TXN, TXN2, TXNIP, TXNRD1, TYRO3P, TYW3, UAP1, UBASH3A, UBE2D4, UBE2I,
UBE2S, UBFD1, UBOX5, UFD1, UGCG, UGDH, UGT1A1, UGT1A10, UGT1A3, UGT2A3, UHMK1, UQCR10, UQCRBP1, URGCP, URI1, USP43, USP44, USP8, UTP23, UXT, VANGL1, VASH1, VDR, VPS29, VPS37B,
VSTM1, WASF3, WDR36, WDR4, WDR74, WEE2, XCR1, XKR6, XKR9, XRCC6, YBX3P1, YDJC, YPEL3, YTHDC2, ZBED6, ZBTB37, ZBTB38, ZBTB40, ZCCHC12, ZCCHC7, ZCWPW1, ZFAND2B, ZFAS1, ZFP41, ZFR2,
ZFYVE27, ZMAT1, ZMAT5, ZMYM6, ZNF121, ZNF141, ZNF19, ZNF20, ZNF214, ZNF22, ZNF22-AS1, ZNF257, ZNF266, ZNF280B, ZNF280C, ZNF281, ZNF431, ZNF492, ZNF555, ZNF560, ZNF562, ZNF564, ZNF676, ZNF726, ZNF830,
ZNF98, ZNF99, ZNFX1, ZNRF3, ZSCAN12P1, ZSCAN23, ZWILCH
